Organism: Rattus norvegicus
Source: Rat Genome Database disease ontology annotations
Further genes annotated only to more specific terms: 463
Evidence codes: ISO sequence orthology

Genes annotated directly (3):
- Muc5b (mucin 5B, oligomeric mucus/gel-forming): ISO from CTD PMID:39009092
- Tollip (toll interacting protein): ISO from CTD PMID:39009092
- Tslp (thymic stromal lymphopoietin): ISO from CTD PMID:33836808

Disease: Respiratory Signs and Symptoms
Respiratory system manifestations of diseases of the respiratory tract or of other organs.
Identifier: DOID:9000575
Parent terms: is a Signs and Symptoms
Child terms with annotated genes: Sneezing (2); Dyspnea (34); Hypercapnia (8); Hypoxia (93); Respiratory Sounds (36); Pulmonary Hemorrhage (4); Hypoventilation (18); Hemoptysis (1); Apnea (226); Hyperventilation (9); Cough (34); Hyperoxia (69); Hoarseness (3); Tachypnea (26)
